Set: monocarboxylic acid catabolic process (GO:0072329)
Species: Danio rerio
Database: FishEnrichr library GO Biological Process 2018
Set type: genes annotated to a Gene Ontology biological process

Genes (14):
si:dkey-9i23, si:ch211-209a2, lpin1a, aldh5a1, aspg, acaa1, hoga1, acot8, si:ch73-21k16, cyp26b1, abat, zgc:123305, cyp26a1, acot7
